Disease: chronic obstructive pulmonary disease
Species: Saccharomyces cerevisiae S288C
Database: Alliance of Genome Resources disease annotations
Description: An obstructive lung disease that is a chronic and progressive disorder of small airways in the lungs and that is characterized by irreversible airflow obstruction, typically identified by reductions in quantitative spirometric indices, induced forced expiratory volume at 1 second (FEV1) and the ratio of FEV1 to forced vital capacity (less than 0.7 is diagnostic of COPD). Lung volume is increased and pulmonary hypertension may occur. The pathologic changes result in the disruption of the airflow in the bronchial airways. Signs and symptoms include shortness of breath, wheezing, productive cough and chest tightness. COPD is a consequence (an end result) of chronic bronchitis, emphysema or both.
Identifier: DOID:3083
Synonyms: Chronic Airflow Obstruction; Chronic Airflow Obstructions; Chronic Obstructive Airway Disease; Chronic Obstructive Lung Disease; COAD; COLD
Parent terms: is a obstructive lung disease
Child terms with annotated genes: pulmonary emphysema (4)
Evidence codes: IEA electronic annotation

Associated genes (20):
- SSA3 (Hsp70 family ATPase SSA3): implicated via orthology, IEA based on HSPA1A (Hsa)
- CTS2 (putative chitinase): marker via orthology, IEA based on CHI3L1 (Hsa), CHIT1 (Hsa) | implicated via orthology, IEA based on CHIT1 (Hsa)
- YCF1 (ATP-binding cassette glutathione S-conjugate transporter YCF1): marker via orthology, IEA based on ABCC1 (Hsa)
- SSE2 (adenyl-nucleotide exchange factor SSE2): marker via orthology, IEA based on HSPA4 (Hsa)
- SSE1 (adenyl-nucleotide exchange factor SSE1): marker via orthology, IEA based on HSPA4 (Hsa)
- YKU80 (ATP-dependent DNA helicase YKU80): implicated via orthology, IEA based on XRCC5 (Hsa)
- PDE2 (3',5'-cyclic-nucleotide phosphodiesterase PDE2): implicated via orthology, IEA based on PDE4D (Hsa)
- CTT1 (catalase T): marker via orthology, IEA based on CAT (Hsa)
- GTT2 (glutathione transferase GTT2): implicated via orthology, IEA based on GSTT1 (Hsa)
- SSA1 (Hsp70 family ATPase SSA1): implicated via orthology, IEA based on HSPA1A (Hsa)
- SSA4 (Hsp70 family chaperone SSA4): implicated via orthology, IEA based on HSPA1A (Hsa)
- HOG1 (mitogen-activated protein kinase HOG1): marker via orthology, IEA based on MAPK8 (Hsa)
- HOS1 (histone deacetylase): marker via orthology, IEA based on HDAC8 (Hsa)
- CTA1 (catalase A): marker via orthology, IEA based on CAT (Hsa)
- BXI1 (Bxi1p): marker via orthology, IEA based on Faim2 (Rno)
- RPO21 (DNA-directed RNA polymerase II core subunit RPO21): implicated via orthology, IEA based on POLR2A (Hsa)
- RPD3 (histone deacetylase RPD3): marker via orthology, IEA based on Hdac2 (Rno)
- GLR1 (glutathione-disulfide reductase GLR1): implicated via orthology, IEA based on GSR (Hsa)
- SSA2 (Hsp70 family chaperone SSA2): implicated via orthology, IEA based on HSPA1A (Hsa)
- HMX1 (Hmx1p): implicated via orthology, IEA based on HMOX1 (Hsa) | marker via orthology, IEA based on Hmox1 (Rno)

Further genes annotated to more specific terms (2):
- GSH1 (glutamate--cysteine ligase)
- MUS81 (Mus81p)
